Gene set: regulation of neuron death (GO:1901214)
Species: Drosophila melanogaster
Database: FlyEnrichr library GO Biological Process 2018
Set type: genes annotated to a Gene Ontology biological process

Genes (20):
Sarm, Lrrk, grim, aux, futsch, Aldh, tefu, v, cn, Drep2, Rab32, pAbp, Appl, tau, Atx2, Akt, vimar, TER94, cd, htk
